Organism: Homo sapiens
Source: Human Protein Atlas

Genes (32):
AZU1, BPI, CA1, CEACAM8, CEBPE, CRISP3, CTSG, DEFA1, DEFA1B, DEFA3, DEFA4, DUSP13B, ELANE, EPX, GYPA, HEMGN, LTF, MMP8, MPO, MS4A3, OLFM4, PGLYRP1, PRG2, PRG3, PRSS57,
PRTN3, RHAG, RNASE3, SERPINB10, SPTA1, TARM1, TCN1

Gene class: Lung - Neutrophils_1 (cell type enriched in tissue)
